# Kinome_3413

Organism: Homo sapiens
Source: DSigDB
Evidence: kinase inhibitor profiling, Roche panel

Targets (1):
- AURKB (aurora kinase B): Ki 6.30957 nM
